Organism: Rattus norvegicus
Source: miEAA, miRBase Seed family mature

microRNAs (1):
- rno-miR-878

microRNA set: CAUGACA
